Transcription factor: Sufu (SUFU negative regulator of hedgehog signaling)
Species: Mus musculus
Database: TFLink, small-scale evidence

Targets (2):
- Gli2 (GLI-Kruppel family member GLI2): inferred by curator [TRRUST]; PMID 23034632, 29087512, 25760946
- Gli3 (GLI-Kruppel family member GLI3): inferred by curator [TRRUST]; PMID 20360384, 29087512
